Disease: Galloway-Mowat syndrome 4
Species: Rattus norvegicus
Database: Rat Genome Database disease ontology annotations
Description: A Galloway-Mowat syndrome that has material basis in homozygous or compound heterozygous mutation in the TP53RK gene on chromosome 20q13.
Identifier: DOID:0080246
Synonyms: GAMOS4; TP53RK-RELATED CONDITION
Parent terms: is a autosomal recessive disease; is a Galloway-Mowat syndrome
Evidence codes: ISO sequence orthology

Genes annotated directly (1):
- Tp53rka (Tp53 tumor protein p53 regulating kinase A): ISO from OMIM; ISO from ClinVar PMID:25741868
